Set: MP_ABNORMAL_TRIGEMINAL_NERVE_MORPHOLOGY
Species: Mus musculus
Database: MSigDB 2026.2.Mm, Mammalian Phenotype Ontology
Description: any structural anomaly of the chief sensory nerve of the face and motor nerve of the muscles of mastication; has three major divisions: ophthalmic, maxillary and mandibular
Exact source: MP:0001065

Members (40):
- Tcof1 (treacle ribosome biogenesis factor 1)
- Meis2 (Meis homeobox 2)
- Npr2 (natriuretic peptide receptor 2)
- Sema3a (sema domain, immunoglobulin domain (Ig), short basic domain, secreted, (semaphorin) 3A)
- Lmo4 (LIM domain only 4)
- Trp53bp2 (transformation related protein 53 binding protein 2)
- Pou4f1 (POU domain, class 4, transcription factor 1)
- Neo1 (neogenin)
- Erbb4 (erb-b2 receptor tyrosine kinase 4)
- Tubb3 (tubulin, beta 3 class III)
- Phox2b (paired-like homeobox 2b)
- B9d2 (B9 protein domain 2)
- Gbx2 (gastrulation brain homeobox 2)
- Erbb3 (erb-b2 receptor tyrosine kinase 3)
- Nsun2 (NOL1/NOP2/Sun domain family member 2)
- Nrg1 (neuregulin 1)
- Cyp26a1 (cytochrome P450, family 26, subfamily a, polypeptide 1)
- Morc2a (microrchidia 2A)
- Tbx1 (T-box 1)
- Egr2 (early growth response 2)
- Dlx2 (distal-less homeobox 2)
- Crim1 (cysteine rich transmembrane BMP regulator 1)
- Neurog1 (neurogenin 1)
- Rpgrip1l (Rpgrip1-like)
- Rela (Rela proto-oncogene, NFKB subunit)
- Plxna4 (plexin A4)
- Arhgap35 (Rho GTPase activating protein 35)
- Polb (polymerase (DNA directed), beta)
- Bdnf (brain derived neurotrophic factor)
- Gfra1 (glial cell line derived neurotrophic factor family receptor alpha 1)
- Ednra (endothelin receptor type A)
- Gdf15 (growth differentiation factor 15)
- Megf8 (multiple EGF-like-domains 8)
- Erbb2 (erb-b2 receptor tyrosine kinase 2)
- Plxna3 (plexin A3)
- Cers2 (ceramide synthase 2)
- Otx2 (orthodenticle homeobox 2)
- Nrp2 (neuropilin 2)
- Grin1 (glutamate receptor, ionotropic, NMDA1 (zeta 1))
- Nrp1 (neuropilin 1)
